Organism: Homo sapiens
Source: GeneSigDB
Tissue: Lung
Study organism: Human
Platform: Custom cDNA Array
Source paper: PMID 14581339, SuppTable61

Genes (41):
ADSL, ALDOB, ATP5MC3, CCDC17, CCT4, CDC123, CLNS1A, CPB2, CPSF6, DNAAF1, EIF4A1, FOSB, JUND, KCNJ15, KDELR1, MCTS1, MRPS35, NFKBIA, NUDT21, PHB1, PHB2, PHYKPL, PIGA, PPIF, PRCC,
PRDX2, R3HDM1, RAB8A, RRAD, SCAMP3, SCGB1A1, SIAH1, SLC15A2, SMNDC1, SNRPD1, STX11, SYNCRIP, UBAP2L, UBE3B, UGGT1, ZFR

Signature: Lung_Yamagata03_54genes
Supplementary Table 6. Gene Expression in tumor tissue compared to normal lung * Unknown sequence  different from accession ID; ** Genomic sequence  different from accession ID. 
